Organism: Caenorhabditis elegans
Source: Gene Ontology annotations
Aspect: cellular component
Evidence codes: IBA biological aspect of ancestor; IEA electronic annotation

Genes annotated directly (2):
- ida-1 (Receptor-type tyrosine-protein phosphatase-like ida-1): is active in, IBA | located in, IEA
- sbt-1 (Neuroendocrine protein 7B2): located in, IEA

Genes annotated directly: is active in, IBA (5):
aex-6, snpn-1, unc-18, uncp-18, ZK154.4

Further genes annotated to more specific terms (19):
- cla-1 (Protein clarinet)
- snt-1 (C2 domain-containing protein;Synaptotagmin-1)
- tom-1 (Lethal giant larvae homologue 2 domain-containing protein;V-SNARE coiled-coil homology domain-containing protein)
- snt-2 (Synaptotagmin 2)
- rab-6.1 (Ras-related protein rab-6.1)
- rab-10 (Ras-related protein Rab-10)
- snt-3 (C2 domain-containing protein)
- tbh-1 (Tyramine beta-hydroxylase)
- ric-19 (Resistance to inhibitors of cholinesterase protein 19)
- snb-1 (Synaptobrevin-1)
- ugtp-1 (UDP-galactose translocator 1)
- syx-4 (Putative syntaxin-4)
- unc-31 (Calcium-dependent secretion activator)
- sep-1 (Separin homolog sep-1)
- snt-5 (C2 domain-containing protein)
- itr-1 (Inositol 1,4,5-trisphosphate receptor itr-1)
- rab-11.1 (Ras-related protein rab-11.1)
- cav-1 (Caveolin;Caveolin-1)
- DH11.5 (C2 domain-containing protein)

GO term: secretory granule
A small subcellular vesicle, surrounded by a membrane, that is formed from the Golgi apparatus and contains a highly concentrated protein destined for secretion. Secretory granules move towards the periphery of the cell and upon stimulation, their membranes fuse with the cell membrane, and their protein load is exteriorized. Processing of the contained protein may take place in secretory granules.
Identifier: GO:0030141
Parent terms: is a secretory vesicle; part of endomembrane system
Child terms with annotated genes: secretory granule membrane (4); dense core granule (10); cortical granule (7)
